# cellular macromolecule catabolic process (GO:0044265)

Organism: Danio rerio
Source: FishEnrichr library GO Biological Process 2018
Set type: genes annotated to a Gene Ontology biological process

Genes (16):
- dis3 (DIS3 exosome endoribonuclease and 3'-5' exoribonuclease)
- dis3l (DIS3 like exosome 3'-5' exoribonuclease)
- dis3l2 (DIS3 like 3'-5' exoribonuclease 2)
- dnase1 (deoxyribonuclease I)
- dnase1l1 (deoxyribonuclease 1 like 1)
- dnase1l1l (deoxyribonuclease I-like 1-like)
- dnase1l4
- manba (mannosidase, beta A, lysosomal)
- mtrex (Mtr4 exosome RNA helicase)
- ngly1 (N-glycanase 1)
- rnaset2 (ribonuclease T2)
- rnaset2l (ribonuclease T2, like)
- skic2 (SKI2 subunit of superkiller complex)
- snd1 (staphylococcal nuclease and tudor domain containing 1)
- supv3l1 (SUV3-like helicase)
- ythdf2 (YTH N6-methyladenosine RNA binding protein F2)
